# Epithelial-mesenchymal cell, Liver, Hepatocellular Cancer

Organism: Homo sapiens
Source: CellMarker 2.0
Tissue: Liver
Condition: Hepatocellular Cancer

Marker genes (3):
- E-cadherin: review (PMID 33292459)
- SNAI1 (snail family transcriptional repressor 1): review (PMID 33292459)
- TWIST1 (twist family bHLH transcription factor 1): reported as TWIST; review (PMID 33292459)

Cell Ontology: CL:0002078
Papers: Identifying cancer-associated fibroblasts as emerging targets for hepatocellular carcinoma. Cell & bioscience 2020 (PMID 33292459)
